Transcription factor: ZIM2 (zinc finger imprinted 2)
Species: Homo sapiens
Database: ChEA3 tissue library, innate immunity
Content: genes co-expressed with the factor in samples of this tissue

Co-expressed genes (300):
ARMH4, HNRNPH3, SLC6A15, SLC8A2, RBM24, ZNF300, FAM168B, TNKS, ZDBF2, FUBP3, SCN8A, EPHA4, NUCLEOLIN, WDR19, KIDINS220, MATCAP2, MEX3B, SH3BGRL2, ARHGAP12, TNRC6C, LRP6, RSF1, RABGAP1, PCDHA11, CDR1,
CCDC181, LRCH2, CADM2, PREPL, ESF1, ADGRV1, EPHA5, TOX3, SMC3, FAM184A, USP31, KDM5B, PCDH17, MAGI2, KCNT2, ALS2, GREB1L, ZNF711, YAP1, AASS, TCEAL7, YES1, SERINC1, NBEA, LIPG,
PNN, ZNF322, IRS1, CDKL2, SAMD8, KAT6A, CC2D2A, LCA5, PRKAA2, RUFY3, GNL1, HSPA12A, AXIN2, KMT5B, FREM2, PEG3, ZMYND11, MLF1, ZNF608, KRTAP5-2, FAT4, SCRN1, HNRNPH1, AC019097.7, PCDHA6,
UBFD1, JMY, YLPM1, PREX2, ELAVL3, RFX3, TMEM200C, RIMS1, EIF3A, ZMYM2, TP53BP1, IFT54, WDR47, LIFR, TRPC1, FBXO11, CDC42BPA, UNC119B, WNK3, ARHGAP39, LSM14A, FAT3, PCDHA12, SOCS7, RORA,
PARD3, IRX5, LRRC4C, FAM171B, WLS, NOL4, DLG5, ZRANB1, FSTL5, PPFIA3, COL11A1, MPDZ, PYGO1, ZFHX4, CLVS2, KIF1B, NSD3, GUCY1A2, LRP1B, OGA, MAGI1, NR3C2, TMEM47, CDK5R1, DZIP1,
TMEFF1, ZNF532, ASXL3, DACH1, MIB1, GLI3, TMEM178B, PCDH7, SCN3A, TEAD1, BICD1, ZFYVE9, SETBP1, TENM1, BSN, MTCL3, MAGI3, SYT16, NCAM2, ZNF536, CMTM4, NOS1AP, ATRNL1, TJP1, ANKRD50,
XKR7, KMT2A, JAM3, PPP1R9A, WASF1, SOX9, DTNA, LRATD2, ILDR2, SLC16A14, GRIA4, NCKAP1, PCDH10, GKAP1, ZIC3, GPRASP2, FIGN, ERBB4, GSK3B, FRMD3, PCLO, FBXO3, UNC5D, ZNRF3, EN2,
KIF5C, PRICKLE2, MID1, GRIA3, AKT3, DLG2, CSRNP3, TMEM151B, TRIM2, PTPN21, ENAH, CXADR, MYO5B, RAB22A, PPP1R3F, FZD3, EPB41L4B, AFDN, CANX, POU4F3, MAP2, MYEF2, GPRASP3, TSPYL4, PAFAH1B1,
CASD1, DDX6, PAX3, CACHD1, EML5, ADGRL3, TENM3, ZIC5, EFNB2, MAP1B, MBOAT2, PNMA2, DENND5B, THSD7A, GAB1, RP3-403A15.5, CECR2, SNAP91, RIMS4, ADGRB3, APP, PDZRN3, SEC63, EPHA7, PLCB1,
NRG3, FLRT3, KLHL23, GABRB3, PPP1R3C, ATF7IP, MMP16, GRIN2B, RP11-618P17.4, PRKCI, PAK3, PLPPR4, RSRC2, CASK, NYAP1, TET1, FAT1, SLC12A2, DCC, NTRK2, YWHAE, PABPC5, CRISPLD1, PGM2L1, ATRX,
PDE3A, LRRTM2, STOX2, GAREM1, SMARCA1, DMPK, COL4A5, TMTC2, UBE3A, LRP2, RALYL, TCEAL5, PGAP1, SCN3B, FNBP1L, RIMKLB, CACNA2D1, VGLL3, KCNJ4, ERC2, MTCL1, MAP3K9, PARD3B, ABI2, NOVA2,
NUDT3, CFDP1, WNT3, WASF3, RELN, GOLGA6L9, MSL1, TRPC4, SPTBN1, SERTAD4, WWTR1, RFTN2, MCC, HNRNPA2B1, KIAA1549L, QKI, USP47, ODAD4, DYNC1LI2, RUNDC3B, UBE2QL1, KCTD3, ADGRL2, FAXC, NKAPD1
